Organism: Aspergillus nidulans FGSC A4
Source: Gene Ontology annotations
Aspect: biological process
Evidence codes: IBA biological aspect of ancestor; IEA electronic annotation

Genes annotated directly (1):
- ANIA_02752 (glycosyltransferase family 15 protein): involved in, IEA

Genes annotated directly: involved in, IBA (4):
- ANIA_11054 (glucan 1,3-alpha-glucosidase ROT2)
- ANIA_10935 (glycoside hydrolase family 31 protein)
- ANIA_01502 (protein nagA)
- ANIA_10702 (putative protein kinase C substrate)

Further genes annotated to more specific terms (1):
- cwh41 (mannosyl-oligosaccharide glucosidase)

GO term: N-glycan processing
The conversion of N-linked glycan (N = nitrogen) structures from the initially transferred oligosaccharide to a mature form, by the actions of glycosidases and glycosyltransferases. The early processing steps are conserved and play roles in glycoprotein folding and trafficking.
Identifier: GO:0006491
Synonyms: N-linked glycoprotein maturation
Parent terms: is a glycoprotein biosynthetic process; part of protein N-linked glycosylation
Child terms with annotated genes: endoplasmic reticulum N-glycan trimming (1)
